Organism: Homo sapiens
Source: Enrichr library TISSUES Experimental 2025
Set type: genes or proteins expressed in a tissue or cell type
Resource: https://tissues.jensenlab.org/Search

Genes (1619):
CCDC39, PLIN1, ARHGEF3, RPL23, COQ10B, KLF6, ARMH3, ITGA7, AFAP1L1, LNPK, CIRBP, TBL1X, FZD6, BET1L, NELL2, EVX2, ZMYM5, NAA15, AMZ1, SH2B1, CLIP2, SF3B2, DLX2, BUD13, KARS1,
HEY2, FXYD4, PHF21A, FAM174B, RTRAF, YAF2, SENP8, EPB41L5, FFAR4, CD1E, NPM1, PPAN-P2RY11, SLC46A3, GTF2A1, NLRP13, ANKRD12, ZNF92, MEIS3, DRD1, CALML6, GRAMD1C, CSRNP2, RAP2A, LRRC57, PFN1,
SMN2, LAYN, DNAI4, TACR1, HES3, RAD51B, CCT3, APCDD1, COX7B, POLM, SNRPF, GRK3, UQCR10, ATP5MF, TIPRL, CATSPERB, ANKRD34B, ARHGAP45, CCDC59, SSC5D, GCC1, SPX, LGALS3, UTP11, HSF1,
ERMP1, CELSR2, INTS12, ICMT, TMED2, ZNF540, PDZRN3, PTDSS1, RPL22, PCBP1, AP4S1, S100A1, AARS2, HAUS8, MIER3, ATM, SRRM2, PGGT1B, TIA1, XK, BDH1, PHKB, FGFBP2, CDKN2D, NFYB,
SCAND1, STX11, FAXC, PRDM8, EIF2AK3, ZNF671, NELFCD, TTPAL, WIPI2, SATB1, UGDH, EEF1D, GINS2, MAGEA11, LRRC8C, ZNF426, PRKX, GPER1, ASCC2, FA2H, RECK, APEX1, KIF14, CNOT12, IL10RA,
ZIK1, PUSL1, MECR, CCR9, USP42, FXYD5, ECHS1, PAK1IP1, APBA1, CBLL1, GAA, RPS8, TOX2, GNA12, NMNAT2, GLYR1, DNAAF1, GART, YBX1, TAF1A, CRISPLD1, PUM3, CCDC7, SKA1, SFXN4,
MEIOB, MBOAT1, EXTL2, TWIST1, SYT5, CYB5B, P2RX2, ZNF438, KRABD2, RNF214, CD52, TCTN1, LARP4B, TRIP13, FAM186A, VCL, GIPC3, MYO5B, MARCHF2, YTHDF1, CYB5R3, APH1A, SDR39U1, LAMTOR5, ZSWIM6,
ARPP21, ZNF618, KCNN3, FAM209A, CSNK2B, CLDND2, TRIM25, TESMIN, SPIC, RPL26, YWHAZ, FAM133A, ZMYND10, ECI1, FERMT2, PLK2, ALCAM, EVI5L, PTPRC, CAPN6, CD1C, SLC26A2, CACNG1, NR2C1, PGPEP1,
COLGALT2, DPH6, SUCLG2, ZNF586, COMMD3, LTB4R2, ITGB7, ZGRF1, TRO, TIMCC, LIN7C, RAB9A, B9D1, IGFBP5, BACE2, FOXD3, DPH7, CDC25A, LARGE1, TRIM67, AP2S1, DCHS2, WIZ, DSTYK, EID2B,
ZNF570, IGSF10, RPAP1, RAMAC, LY6G5B, APTX, DDB1, APBA2, ATP5PD, H1-4, RAB30, POLR3A, DDO, RTN2, NQO1, DTNB, CSDC2, ATP6V0A1, DNAJC13, ESR1, PSME3, SUFU, KLF3, KPNA2, TBC1D17,
SLC49A3, KDM7A, CFHR5, ELK4, MAPT, SESN2, HSCB, TSHZ1, IFT38, SPOPL, ALDH1B1, PRRG3, ZMIZ1, H3C13, VCF2, SYNM, ACHE, URB1, TMEM67, ATP5MC3, TMOD3, SYT17, PPARD, TRIP11, PDZD8,
NFKBID, CNTD1, KCNJ6, MIDEAS, BTBD8, MTFR1L, GVQW3, NEUROG2, ZKSCAN5, SAP30L, RRM2, WNT7B, ACOT6, DDIAS, ANKS3, IFI35, DCAF11, SAXO5, SREBF1, TENT5D, SNAP47, MGMT, THSD7B, ZNF474, TRIM73,
WDR81, CDC42EP3, LOXHD1, LGR6, FKBP1A, PHF2, LAPTM5, ITM2A, PADI2, MTRES1, EEF2, TMEM120B, POLR2J3, TRIM68, TMC7, ZNF169, CPSF4L, TRPS1, PRICKLE3, PIK3C2A, TRPC1, SMAD9, RBM34, CLDN8, HECW2,
TOP3A, TMSB4X, COG5, REL, POLR2L, DGCR8, DBNDD1, COG7, PNPLA7, CD96, ZC3H4, CPNE8, EFCAB3, SLX9, KLHL31, CNBD2, OR6N2, PTP4A1, FOS, PURG, SPINT1, PLAAT4, SLFN5, HSPA1A, SETDB2,
SLC4A9, HEATR9, ABCA9, ZNF28, ZRANB3, CYTH4, SGPP1, CS, IKBKG, FAM13A, SLC12A7, ATP5F1A, GSTO1, MARCHF10, NMRAL1, ECHDC3, IL10, PHF14, ZBTB39, PCSK4, STK16, FLNC, SNX20, MTMR2, NDUFC1,
NHP2, CLPSL2, CSRNP3, RORC, HOXB9, GCDH, DUS1L, MYEF2, IRX6, GPLD1, LINS1, ZNF649, ZNF480, LBR, ARHGEF16, UBXN7, MRE11, TRIM49C, RPS18, TENT2, PLCB2, BUB1, MIF4GD, LMOD1, ABCD2,
PATL1, SFTPA2, ERCC3, AADACL4, ASDURF, PMEPA1, GBGT1, RAG1, ZBTB10, NUMA1, TMA7, CLPS, KRT5, TCTA, PCDHB5, EXOC3L1, SNX32, UBE2D3, SH2D3A, SMYD3, UBE2N, GTF3C5, SEMA3E, ZNF70, RNF103,
LRBA, ALDH2, AMDHD1, CCDC47, HHIP, NXF1, RAB8A, HAUS5, SNAI1, GBP1, SH2D3C, COXFA4, LLGL2, GLI2, PUS1, TPD52, NKPD1, LANCL2, H2AP, METTL17, ERMAP, PHOSPHO2, ZKSCAN2, FAM131B, CHRNA3,
CCL19, SURF4, STK26, LZTS3, ING3, ZNF696, TAF5, GAS2L3, AGBL2, NR5A2, GPD2, PLIN3, TDRD12, UQCRFS1, RAD9A, TMEM181, SRSF1, MESD, MS4A1, NCKAP5L, LDHAL6A, ARHGAP26, WDR24, STK35, ARV1,
MYO15A, H3C7, TTI2, SEPTIN10, PHLDB3, TOMM7, XPNPEP3, DTX3L, MYOM3, HOXC5, ZCCHC8, PPEF2, GABPB1, ACSF2, FUS, TCP11L1, GABRB1, EVC2, ATRAID, HNRNPU, SLC25A27, EIF3CL, HTRA3, DYM, GORASP1,
RSBN1L, MN1, CUTA, IFT22, SCAMP4, CALHM6, RUNDC3A, KLF2, BRF2, DEXI, FBXL13, GALNT3, CKS2, RPS15, FARP2, NUDT7, PRKACG, XRCC4, PPP2R5E, UQCRB, THEM5, PDGFRA, MAML3, LDLRAD2, ZNF207,
MRAP, PCDH18, MYH13, MEF2D, FAM180A, SERPINE1, FSIP2, ILF2, EPGN, NDUFS6, RPL36AL, IRF2BP2, CHRD, RAB20, P2RY2, SRGN, GALNT1, AKAP1, CXCL9, FANCE, ZNF507, SEM1, FIG4, COMT, MAGED1,
KIAA1671, MGP, ALDH1L1, TLK1, ESR2, CYREN, ITGA4, GRPEL1, CXCR4, KCNH7, STAT6, SLCO1B1, TSC22D3, ALLC, RASSF9, HESX1, FCHSD1, ABCA12, ATP5ME, SSH2, LYPLAL1, AMIGO1, SYNJ2, MRPL16, ERLN,
SLC25A38, RERGL, ATP5PF, AGPAT2, ZKSCAN1, UBL5, KLHL5, CTSK, CYP7B1, TFB1M, IFT20, GOLGA3, EVI5, PDGFA, EID2, NAP1L1, MPPE1, MBD5, TIMM44, STX6, ANXA3, LGALS12, COPS7B, GAL3ST4, TBC1D13,
KIAA0586, PALB2, OR4N4, CARTPT, HNRNPH2, HNRNPA1, CLPTM1L, KCTD20, CCDC88C, SLC39A9, RPL35, NIPSNAP2, SHPRH, USP30, ZNF501, PTMS, SH3BGRL3, WDR91, ZDHHC16, RASGEF1A, ESRP2, ANO6, TDRP, RAB3IP, VEGFD,
ERP29, CCP110, PSMB9, FSTL4, C1GALT1, XRN2, TAS1R1, RCSD1, TIGD6, GGN, HNRNPAB, CCHCR1, INTS14, SHISA7, SLC22A13, ABCG8, TRIM35, FKBP7, WDR45B, TPST1, ANHX, SPRY3, HAL, KRT7, CELF1,
FRMPD1, AKT2, VPS35L, TLR9, RNFT1, TFPT, SEC61G, DEFA3, ELOVL4, ZNF707, CDH11, UQCC5, CALHM3, SGSH, RPL36A, PIK3R3, PNLIPRP3, PXT1, SRSF4, KCNE5, CCNT2, POLR3B, VMO1, RSF1, RRN3,
SASH3, KBTBD4, PKIB, HNRNPL, DAPK3, TRPC4AP, SEC24D, RPS21, TRIM23, MORN1, MSMP, RPL35A, SNRPB, LPCAT1, ZNF280A, ARID4B, KCNJ10, TMEM244, NPY4R2, VOPP1, TSPAN6, PMEL, NLRC4, ARRDC2, ISG20L2,
ENC1, ARMC1, H2AC12, DMAC2L, AAGAB, ARHGEF38, RFLNB, CUL3, KANK1, ZNF81, SERINC5, HDAC4, ZNF623, SYT6, SEPSECS, PPP1R37, MCRS1, DRC9, SLC44A2, IL1A, NFE2L3, CCDC124, LMAN1, MRPL4, MMP12,
EXOC5, THEM6, LTO1, CFAP157, NMT1, TPH2, PRMT8, MORF4L2, IGSF22, TIPARP, CHAMP1, TMEM132C, CAV2, KIF25, PPRC1, BHLHA9, SIGLECL1, UQCC3, YIF1A, A4GALT, SUPT7L, TLE1, ZNF490, ARGLU1, COL7A1,
XRCC6, VPS26C, ZNF766, UFC1, ADAMTS10, PARVA, PTBP3, ZNF304, TARS1, ABCA10, LMNTD1, NUDT6, KRT19, CYBRD1, CPNE7, ABHD17A, UQCRQ, ACO2, KLK10, GHDC, SLC17A3, AKAP7, PRMT6, ERLIN2, TMEM126A,
NDUFAF4, ZNF275, CFHR1, RFTN1, GOLGB1, ZFP28, FLT3, GLIPR1L2, ALG13, UHMK1, ZNF569, CCDC102B, DNAH10, TIMM10, SDHAF2, SFR1, CDC50A, ATG4B, EXOSC4, CD200, PTPN9, GGT7, ANKRD39, STAC, CALM3,
OR6B1, DEPDC7, MCRIP2, PCDHB12, CYP2S1, ENAH, CYP2R1, ZDHHC20, RPL5, ADO, ZSCAN16, PKNOX2, ZNF37A, RAN, OTUD6A, MSRB3, BLM, HS3ST5, APOL5, SRP14, INPP5A, CTSS, KIF23, SLC35B1, EIF3G,
SLF2, MCCD1, CAPNS1, TRIM37, RAB25, PSMD2, MCU, U2AF1, UBE2W, SUCLG1, CNBP, ZNF786, TLE5, MSI2, INSC, ANXA9, SLBP, CABP5, ZNF451, ZSCAN30, CEP72, TMEM74, ADGRL1, CLIC1, EIF3K,
MTMR12, NIT2, ZFAND2A, RNF122, STMN3, CCDC102A, VEZT, MZB1, RUBCN, NUMB, INSRR, BASP1, ARFGEF2, RIOK2, NMT2, NDUFA11, PHTF2, CLOCK, COL22A1, PPWD1, JAG1, SMOC1, ARHGDIB, GGACT, GPATCH8,
TXNL4A, RSPH10B, DNAJC2, SKIL, EDA, SLC12A2, FKBP1C, CCDC184, RHOBTB1, VIPR2, OSBPL1A, EN1, EGLN1, WFDC1, ASPDH, SET, SVIP, ATP5MK, SFRP1, CCL25, BARHL1, MC5R, TTC33, ATP5F1E, HLA-A,
SPATA9, PSMB3, BORCS7, MAGT1, CCDC141, MORC3, TP53AIP1, MRPL21, TUFM, LRCH3, KLHL33, ZNF48, FAU, SRPX2, TOMM20, UBTD2, ZNF626, BBC3, TVP23A, COQ8A, NAV2, SAC3D1, HNRNPC, TMEM69, TKT,
TMEM182, PCDHB11, RAP1GAP2, UBE3B, CCDC91, ARFIP2, AIM2, SCARF1, FBXO38, SLC6A5, ARFGAP2, PELP1, GPATCH3, PDE4B, SLC20A2, CD6, UBE2U, CIAO1, CACNA2D3, AGAP3, TALDO1, PEX13, CACNA1E, CIP2A, ZCWPW2,
EEIG1, COX6C, EIF1B, RHOJ, WAPL, TMEM63B, RBL1, MAP2K6, FZD2, EXOC1, UBTD1, DCAF6, TUBG2, FGL1, NDUFS5, ITPKB, ZNF839, CMAS, DNHD1, SGO1, CAND2, STK17A, DLGAP5, PVRIG, PCDH8,
NHERF2, SNX33, CDYL, DCAF13, SDSL, POLRMT, MASTL, AP1G1, KHDC3L, ZNF614, RSPO1, NONO, RNF4, ZBTB26, MTCH1, ZNF616, USP44, SFMBT2, EPC1, CCDC15, ZNF22, SFRP2, STX17, PEX19, RNF43,
HNRNPA2B1, DDX39B, ATP6V0C, ZNF792, RPS7, OR2D3, PLXNA2, SLC22A3, GPALPP1, SPOCK1, HMX2, PPP1R35, HLA-DRA, A2M, UNK, FGFR1OP2, NIM1K, VAPA, FAABTP, MMRN2, ESCO1, RPS14, LAMTOR4, ANKRD6, U2AF1L4,
AGL, GUCA1C, ZNF397, H3-4, GATA4, TMEM233, TGM5, RHOB, SEMA6A, NAA35, RPA3, RIMS2, RITA1, TMTC4, IFT88, KLHDC9, RPS29, TFDP2, FMN2, NDUFB4, FBLN7, SENP2, PLA2G5, DNTT, TAF12,
HMGB1, CST9, PSTPIP2, TMEM205, GCH1, RNF19B, CDK16, EDN3, POMT1, DDAH2, PRLHR, ULK3, EEF1AKMT3, CCDC174, NES, HSFX2, RPAP3, RPS27L, PPM1F, G0S2, AXDND1, PDK4, RXRG, SEC13, PSMA6,
SCGB2A2, RPSA, KASH5, NAXE, ANKS1B, ZNF518B, ISOC2, PIF1, TMPRSS3, RIC3, CNNM3, GPR63, DHCR7, ZNF593, PARD6A, SLC25A12, PIH1D2, SF3A2, LRP10, AGTRAP, MAPK4, OR4C3, HIBADH, SENP7, COL19A1,
DPPA2, CEP78, DHFR2, LGR4, DCTN1, UCN3, MT1A, STRN3, ATAD2B, RHPN2, TSACC, HCLS1, ANKRD27, GBA1, CCDC122, TTLL1, ADIG, NDUFA3, ZNF320, ERH, PCYT2, BRD2, FOXH1, GDF10, ADAMTSL5,
ADGRL4, BDKRB1, CEP152, LRRC73, DSCC1, MYH11, MATCAP1, DQX1, VCP, IL3RA, MGAT5B, HDGFL2, MCTP2, DUSP10, RPL27, ATAD3A, ALYREF, TJP3, ZNF185, SOCS4, KRTAP23-1, PITPNM1, HLA-E, OCEL1, SPINT2,
ARMC10, CDK9, ALKBH5, ELOB, CRABP1, PHACTR3, ZNF80, CD69, MOV10, SLC6A14, GALNT10, BYSL, SFMBT1, FAM149A, ESF1, FMO1, ASTL, IGFL2, KIAA1549, MRFAP1, MAP3K21, MBD6, CABP7, ACSS3, DCAF5,
KLHL6, GZMM, FYTTD1, MRPS22, CIB3, WNT2, LETMD1, PPEF1, CNPY3, TMIGD1, SECISBP2L, GSC2, GSTK1, ARHGAP30, COX5B, TRA2B, SEPHS1, FBL, VPS37B, TBX2, DCP1B, MDM2, GALE, EFHD1, CT83,
VPS52, RBBP7, RBMX, CALML3, CCT7, LRRC47, ETFBKMT, BICRAL, RPL14, ZCCHC14, NDUFV1, EYA2, CPA5, STOML1, ELAVL1, MICOS10, WDR83OS, PECR, SLC35H1, KCNJ15, SETD4, ISCA2, SLC18A2, CCDC40, NARS2,
ZNF44, IL2RG, RPL10L, SRRM1, GFM1, MAP7, MAP3K7, ZC3H18, HDGF, GPR3, HSPB6, CCDC172, CARD10, INO80D, SYNPO2L, COL9A3, SUPT20H, RTF1, PCCA, ZFYVE21, SMTNL1, PLA2G4C, EME1, ADGRG3, OVOL3,
NDUFAB1, ARSD, UBR4, ECM2, HSD17B10, COMMD8, MTUS2, KRT40, SPAG16, COLEC10, COX7A2, RBMS2, ASCC3, SEPTIN1, GYPC, TMEM14B, GJC3, RIC1, CNTROB, NARS1, N4BP1, KIAA0753, CDHR4, MED24, CCKBR,
TESC, CHRNA5, KBTBD8, ARF4, RAET1E, LRRC26, GANC, RAB12, IER2, NUDT5, LCK, OAZ3, DNAJB14, SMAD2, RLN3, STK33, RAPSN, LIFR, CMTM2, TIMM9, ROBO1, WDR48, ASPH, NODAL, KRT86,
CARD8, RING1, ANKRD33B, CEBPD, HDAC7, LRRC75B, ANKRD50, C1GALT1C1, GPR31, LILRA5, AIF1L, ABRA, PTPRR, ARGFX, CHI3L2, GPR173, SLC22A23, ZSCAN2, TSR3, HNRNPK, KYAT3, PTCH1, SNAI2, SURF6, HBA2,
TLCD4, PAICS, SRPK1, CLCN6, NOD2, SPMIP7, MAP3K7CL, CCDC51, HBG2, PNN, ISG15, SPTY2D1, ZNF362, NME2, SDC2, SLC14A2, AKR1B10, TMSB15B, EIF3F, SMARCA2, CES5A, TSLIG3B, C2CD5, AGRP, RPS25,
TCOF1, TMPRSS11B, UTP25, TBC1D15, TTBK1, TMEM150B, MCM3AP, ITGB2, RASSF4, URB2, BICDL2, SMARCAD1, MYD88, TMUB2, EFNA1, ZNF644, PCSK7, TBCC, THUMPD2, CDC14A, SNRPN, H1-1, ANPEP, DAZAP2, CCDC82,
SLC68A1, TRIM56, SELENOW, PCDHA4, MRPL41, PDS5B, VPS29, POSTN, KIAA2012, HLA-C, CSTB, COL13A1, METTL27, EML6, H3-5, EIF4A3, OTP, UCP3, PITPNM3, CDKN1C, TOPORS, FAM161A, TMC5, C1S, ESPL1,
ENTPD5, BEGAIN, ZNF804A, CA2, ZSCAN20, ZNF608, MYBBP1A, ITGA1, PJVK, TTLL6, HYOU1, TMEM258, TNIP3, GFPT2, NRP2, CD5, ADCK2, RUVBL2, FRAS1, GPAM, REPIN1, CNN1, CWH43, FJX1, SCTR,
NHLH1, PRTG, S100A8, MERTK, LEKR1, TTC9C, GJB2, MAPDA, KSR1, ZC2HC1A, GABARAP, PRR13, MMUT, DCUN1D2, VASP, GLYCTK, RPS13, PRAG1, ZNF18, THEMIS, TNFSF15, DCTN3, KIN, RAP1B, CUTC,
NDUFB6, UBQLNL, ZNF268, GOLIM4, CYBA, SMCR8, COA7, TMEM184C, AEBP1, GLT6D1, MOK, KPNA7, PCLAF, LENEP, CD8A, UCHL5, EIF4A2, MTA2, RARRES1, GPR82, TNPO1, EFNB1, RNF148, C1QL2, HDAC9,
TFAP2C, NUDC, NOBOX, DDAH1, ALDH3B2, FAM124A, CABP1, ODR4, TFAM, PIGQ, RGS4, OCRL, HSPB7, NUP210L, LYZ, CCND3, PRDX1, ZNF544, TUT1, PPIB, C1QTNF2, ATAD3B, RNF14, GLTP, HTR1D,
KCNQ3, NOTO, RASSF6, ENO1, ABCB9, SRP9, CFAP299, TUSC3, DNAAF2, PDHX, GPRASP1, FOXP4, VAMP7, CCDC127, FAAP24, UQCRC1, PDZRN4, KRT83, PCOLCE, RTP3, TRPM7, FMNL2, TTC12, DEFB134, METTL21C,
PCDHA6, SPDYE3, DLG1, PRKAR2B, LYZL4, LHX1, LCOR, ATP2C2, CLYBL, ALKBH4, ANKRD49, ITGA2, SLC39A14, DDR1, WT1, MACO1, HSPA1B, NSFL1C, PTPRJ, RRP15, SCN2B, TMEM26, CEBPB, ACOD1, DOCK1,
MRPL44, SCD, GPR139, SPIDR, PPP3R2, HLA-DQA2, ZNF2, TMEM200A, RAVER2, ASIC2, SEC11C, PLD4, ETFB, GABARAPL2, AFAP1L2, MXRA7, RPL3, ZNF646, ZNF777, KRT37, CCDC9B, WDR12, LRRC61, CRACR2A, RASGRF2,
ZNF346, STAMBPL1, FKBP14, TRAP1, ADGRF4, PKP4, CDC37L1, CTPS1, SNX21, KANK4, GPR135, KCNJ2, SPG21, TCP11X2, EIF4H, IKZF2, PYROXD2, DYNLL1, CALML5, RSL1D1, NDUFA5, RPL37A, GALNT8, LGI1, PIAS1,
SLAIN1, MPP7, RNF185, PRKD3, LAMP5, INO80E, SLC36A4, SARAF, MRS2, HLA-B, TNFSF8, ZGPAT, DYNLT2B, CD63, OR8S1, RBM41, TOMM40L, APMAP, NACA

Gene list: THORAX
